# nerve growth factor binding

Organism: Homo sapiens
Source: Gene Ontology annotations
Aspect: molecular function
Evidence codes: IBA biological aspect of ancestor; IDA direct assay; IEA electronic annotation; IPI physical interaction; ISS sequence or structural similarity

Binding to nerve growth factor (NGF).

Genes annotated directly (5):
- FURIN (furin, paired basic amino acid cleaving enzyme): enables, IDA PMID:8615794
- NGFR (nerve growth factor receptor): enables, ISS; IBA; IEA
- NTRK1 (neurotrophic receptor tyrosine kinase 1): enables, IDA PMID:1281417; IDA PMID:15488758; IDA PMID:17196528; IEA
- PCSK6 (proprotein convertase subtilisin/kexin type 6): enables, IDA PMID:8615794
- SORT1 (sortilin 1): enables, IPI with NGF (occurs in neuron) PMID:14985763

Shown not to apply (1):
- NTRK1 : enables, IDA PMID:15488758

Identifier: GO:0048406
Synonyms: beta-nerve growth factor binding; NGF binding
Parent terms: is a neurotrophin binding
